Deafness-Infertility Syndrome
Homo sapiens, Rat Genome Database disease ontology annotations

Identifier: DOID:9002477
Synonyms: Chromosome 15q15.3 Deletion Syndrome; DIS; Sensorineural Deafness and Male Infertility
Parent terms: is a chromosomal deletion syndrome; is a sensorineural hearing loss; is a male infertility
Evidence codes: EXP inferred from experiment; IAGP association of genotype and phenotype

Genes annotated directly (2):
- CATSPER2 (cation channel sperm associated 2): EXP from CTD; IAGP from ClinVar PMID:19344877
- STRC (stereocilin): EXP from CTD; IAGP from ClinVar PMID:21078986; IAGP from ClinVar PMID:22147502; 2 more
